microRNA set: Golgi localization (GO:0051645)
Species: Mus musculus
Database: miEAA, GO Annotations indirect mature

microRNAs (24):
mmu-miR-10b-5p mmu-miR-3076-3p mmu-miR-3067-5p mmu-miR-329-3p mmu-miR-761 mmu-miR-15a-5p mmu-miR-3475-3p mmu-miR-10a-5p mmu-miR-3971 mmu-miR-466o-3p mmu-miR-425-5p mmu-miR-181a-5p mmu-miR-342-3p mmu-miR-214-3p mmu-miR-331-3p mmu-miR-466f-3p mmu-miR-466i-3p mmu-miR-362-3p mmu-miR-19b-3p mmu-miR-26a-5p mmu-miR-758-3p mmu-miR-466m-3p mmu-miR-301b-3p mmu-miR-377-3p
